Organism: Mus musculus
Source: miEAA, NPInter mature

microRNAs (2):
mmu-miR-210-3p mmu-miR-5129-3p

microRNA set: Gm16547
